Organism: Drosophila melanogaster
Source: FlyBase gene groups

Members (15):
SmydA-3, Smyd4-1, Smyd4-3, SmydA-9, SmydA-4, Smyd4-4, SmydA-1, SmydA-8, Smyd3, SmydA-6, SmydA-5, Smyd4-2, Smyd5, SmydA-2, SmydA-7

Gene group: Set and mynd domain family (SMYD)
Identifier: FBgg0000302
Parent terms: subgroup of Protein-lysine n-methyltransferases (KMT)
